# cap-dependent translational initiation

Organism: Homo sapiens
Source: Gene Ontology annotations
Aspect: biological process
Evidence codes: IDA direct assay; IEA electronic annotation; NAS non-traceable author statement; TAS traceable author statement

The process where the cap structure, composed of a 7- methylguanosine (m7G) group and associated cap-binding proteins, located at the 5' end of an mRNA molecule, which serves as a molecular tag that marks the spot where the 40S ribosomal subunit, is recruited and will then scan in a 5' to 3' direction until an AUG codon is encountered in an appropriate sequence context to initiate mRNA translation.

Genes annotated directly (6):
- EIF3D (eukaryotic translation initiation factor 3 subunit D): involved in, IDA PMID:27462815; IEA
- EIF4G1 (eukaryotic translation initiation factor 4 gamma 1): involved in, TAS PMID:25765080
- MIF4GD (MIF4G domain containing): involved in, IDA PMID:18025107
- NCBP1 (nuclear cap binding protein subunit 1): involved in, NAS PMID:19648179
- NCBP2 (nuclear cap binding protein subunit 2): involved in, NAS PMID:19648179
- SLBP (stem-loop histone mRNA binding protein): involved in, IDA PMID:18025107

Complexes and other annotated entities (2):
- Nuclear cap-binding complex: involved in, NAS PMID:19648179
- SLBP-SLIP1 complex: involved in, IDA PMID:18025107

Identifier: GO:0002191
Parent terms: is a cytoplasmic translational initiation
